Disease: primary spontaneous pneumothorax
Species: Caenorhabditis elegans
Database: Alliance of Genome Resources disease annotations
Description: A pneumothorax that is characterized by an abnormal accumulation of air in the space between the lungs and the chest cavity that can result in the partial or complete collapse of a lung.
Identifier: DOID:0080218
Synonyms: familial spontaneous pneumothorax
Parent terms: is a pneumothorax
Evidence codes: IEA electronic annotation

Associated genes (6):
- C05C9.1 (BPI2 domain-containing protein): marker via orthology, IEA based on LBP (Hsa)
- C06E8.5 (Lipid-binding serum glycoprotein C-terminal domain-containing protein): marker via orthology, IEA based on LBP (Hsa)
- C55C3.1 (BPI2 domain-containing protein): marker via orthology, IEA based on LBP (Hsa)
- F01G10.10 (BPI2 domain-containing protein): marker via orthology, IEA based on LBP (Hsa)
- flcn-1 (Folliculin;Folliculin DENN domain-containing protein;UDENN FLCN/SMCR8-type domain-containing protein): implicated via orthology, IEA based on FLCN (Hsa)
- T19C3.5 (LBP/BPI/CETP family protein): marker via orthology, IEA based on LBP (Hsa)
